microRNA set: ZNF490
Species: Homo sapiens
Database: miEAA, miRTarBase mature

microRNAs (98):
- hsa-miR-101-3p
- hsa-miR-103a-2-5p
- hsa-miR-1273h-5p
- hsa-miR-128-3p
- hsa-miR-1288-5p
- hsa-miR-1295b-5p
- hsa-miR-140-3p
- hsa-miR-148a-3p
- hsa-miR-149-3p
- hsa-miR-181a-2-3p
- hsa-miR-1827
- hsa-miR-1910-3p
- hsa-miR-1912-3p
- hsa-miR-214-5p
- hsa-miR-217-5p
- hsa-miR-219b-3p
- hsa-miR-24-3p
- hsa-miR-25-5p
- hsa-miR-298
- hsa-miR-302f
- hsa-miR-30b-3p
- hsa-miR-30c-1-3p
- hsa-miR-30c-2-3p
- hsa-miR-3122
- hsa-miR-3160-3p
- hsa-miR-3178
- hsa-miR-3192-5p
- hsa-miR-3612
- hsa-miR-3622a-3p
- hsa-miR-3622b-3p
- hsa-miR-3672
- hsa-miR-3689a-3p
- hsa-miR-3689b-3p
- hsa-miR-3689c
- hsa-miR-383-3p
- hsa-miR-3913-5p
- hsa-miR-4257
- hsa-miR-4284
- hsa-miR-4327
- hsa-miR-4433a-3p
- hsa-miR-4487
- hsa-miR-4497
- hsa-miR-450a-1-3p
- hsa-miR-4514
- hsa-miR-4537
- hsa-miR-455-3p
- hsa-miR-4649-3p
- hsa-miR-4691-5p
- hsa-miR-4692
- hsa-miR-4695-5p
- hsa-miR-4722-5p
- hsa-miR-4728-5p
- hsa-miR-4756-3p
- hsa-miR-4768-3p
- hsa-miR-4786-5p
- hsa-miR-490-3p
- hsa-miR-5186
- hsa-miR-544b
- hsa-miR-558
- hsa-miR-582-5p
- hsa-miR-6089
- hsa-miR-635
- hsa-miR-6499-3p
- hsa-miR-6499-5p
- hsa-miR-650
- hsa-miR-6509-3p
- hsa-miR-6511a-5p
- hsa-miR-6513-5p
- hsa-miR-6514-3p
- hsa-miR-6516-5p
- hsa-miR-655-5p
- hsa-miR-658
- hsa-miR-665
- hsa-miR-6722-5p
- hsa-miR-6765-3p
- hsa-miR-6774-5p
- hsa-miR-6779-5p
- hsa-miR-6780a-5p
- hsa-miR-6785-5p
- hsa-miR-6788-5p
- hsa-miR-6792-3p
- hsa-miR-6799-5p
- hsa-miR-6807-3p
- hsa-miR-6808-5p
- hsa-miR-6811-3p
- hsa-miR-6820-5p
- hsa-miR-6840-3p
- hsa-miR-6864-3p
- hsa-miR-6883-5p
- hsa-miR-6893-5p
- hsa-miR-7106-5p
- hsa-miR-7160-5p
- hsa-miR-7162-3p
- hsa-miR-769-5p
- hsa-miR-7851-3p
- hsa-miR-7977
- hsa-miR-887-5p
- hsa-miR-940
